Organism: Homo sapiens
Source: Harmonizome dataset GO Biological Process Annotations 2015
Set type: biological process

Genes (1):
CEND1

Gene set: cerebellar granular layer maturation
A developmental process, independent of morphogenetic (shape) change, that is required for the cerebellar granular layer to attain its fully functional state. The granular layer is the innermost layer of the cerebellar cortex. This layer contains densely packed small neurons, mostly granule cells. Some Golgi cells are found at the outer border. Granule neurons send parallel fibers to the upper molecular layer, where they synapse with Purkinje cell dendrites. Mossy fibers from the pontine nuclei in the white matter synapse with granule cell axons, Golgi cell axons and unipolar brush interneuron axons at cerebellar glomeruli in the granule cell layer. (Gene Ontology, GO_0021686)
Link: http://amigo.geneontology.org/amigo/term/GO:0021686
